microRNA: cfa-miR-8826
Species: Canis lupus familiaris
Database: miRDB v6.0
Method: targets predicted by MirTarget, scored from 50 to 100; a score above 80 is most likely real

Predicted targets, score 80 to 90 (9):
- PARD3B (par-3 family cell polarity regulator beta)
- MEGF10 (multiple EGF like domains 10)
- DENND4A (DENN domain containing 4A)
- KIF26B (kinesin family member 26B)
- LOC102152102 (zinc finger protein 345-like)
- DNAAF3 (dynein axonemal assembly factor 3)
- SH3PXD2B (SH3 and PX domains 2B)
- INPP5K (inositol polyphosphate-5-phosphatase K)
- AP4B1 (adaptor related protein complex 4 subunit beta 1)

Predicted targets, score 90 to 100 (8):
LOC102153214 RAB10 NOCT EHHADH JADE3 TRIM55 TOB2 SHE

Transcript models since retired from RefSeq, score 80 or more (36):
XM_014115135 XM_005637941 XM_005634333 XM_005617918 XM_005637948 XM_005629604 XM_014106504 XM_005639794 XM_014106503 XM_005637951 XM_005634332 XM_005631792 XM_005635722 XM_005637944 XM_003432278 XM_014109379 XM_005637949 XM_014117692 XM_848200 XM_003434766 XM_014111422 XM_005630638 XM_005637947 XM_014106499 XM_005626478
XM_005618414 XM_005637953 XM_005637950 XM_005634334 XM_014120610 XM_014110962 XM_014111665 XM_005637952 XM_014110961 XM_005631791 XM_005637942
